Organism: Danio rerio
Source: Gene Ontology annotations
Aspect: cellular component
Evidence codes: IBA biological aspect of ancestor; IEA electronic annotation

Genes annotated directly (5):
- gtf3c4: part of, IEA
- gtf3c5: part of, IEA; IBA
- gtf3c3: part of, IBA
- gtf3c1: part of, IEA
- gtf3c2: part of, IBA

GO term: transcription factor TFIIIC complex
A heterotrimeric transcription factor complex that is involved in regulating transcription from RNA polymerase III (Pol III) promoters. TFIIIC contains three conserved subunits that associate with the proximal Pol III promoter element, and additional subunits that associate with sequence elements downstream of the promoter and are more diverged among species. It also functions as a boundary element to partition genome content into distinct domains outside Pol III promoter regions.
Identifier: GO:0000127
Parent terms: is a RNA polymerase III transcription regulator complex
